Relations of Homo sapiens ARMC7 in MSigDB transcription factor motif sets, through Pathway Commons

ARMC7 has its expression controlled by ELK1.